GO term: barbed-end actin filament capping
Species: Sus scrofa
Database: Gene Ontology annotations
Description: The binding of a protein or protein complex to the barbed (or plus) end of an actin filament, thus preventing the addition, exchange or removal of further actin subunits.
Identifier: GO:0051016
Synonyms: barbed-end actin capping activity; barbed-end F-actin capping activity; plus-end actin filament capping activity; plus-end F-actin capping activity
Parent terms: is a actin filament capping
Aspect: biological process
Evidence codes: IBA biological aspect of ancestor; IEA electronic annotation; NAS non-traceable author statement

Genes annotated directly (8):
- ADD2 (adducin 2): involved in, IBA; IEA
- CAPZA1 (capping actin protein of muscle Z-line subunit alpha 1): involved in, NAS PMID:37228182; IEA; IBA
- CAPZA2 (capping actin protein of muscle Z-line subunit alpha 2): involved in, IEA; IBA
- CAPZA3 (capping actin protein of muscle Z-line subunit alpha 3): involved in, IEA; IBA
- CAPZB (capping actin protein of muscle Z-line subunit beta): involved in, NAS PMID:37228182; IEA
- EPS8 (EGFR pathway substrate 8, signaling adaptor): involved in, IEA
- GSN (gelsolin): involved in, IEA; IBA
- VIL1 (villin 1): involved in, IBA; IEA

Genes annotated directly: involved in, IBA (8):
- ADD1 (adducin 1)
- CAPG (capping actin protein, gelsolin like)
- TWF2 (twinfilin actin binding protein 2)
- FLII (FLII actin remodeling protein)
- SVIL (supervillin)
- AVIL (advillin)
- VILL (villin like)
- SCIN (scinderin)

Complexes and other annotated entities (1):
- F-actin capping protein complex, CAPZA1 variant: involved in, NAS PMID:37228182
